Relations of Homo sapiens SERPINH1 in MSigDB transcription factor motif sets, through Pathway Commons

SERPINH1 has its expression controlled by HSF1; HSF2; MYOG; SRF.